Organism: Mus musculus
Source: Mouse Genome Informatics, Mammalian Phenotype annotations of single-gene genotypes

Genes whose perturbation gives this phenotype (43):
- Abcg5 (ATP binding cassette subfamily G member 5): Abcg5<trac>/Abcg5<trac> PMID:19846887
- Agbl4 (ATP/GTP binding protein-like 4): Agbl4<Tn(pb-Act-RFP)1.080115015-HRAZhu>/Agbl4<Tn(pb-Act-RFP)1.080115015-HRAZhu> PMID:25332286
- Arhgap21 (Rho GTPase activating protein 21): Arhgap21<Gt(RRR629)Byg>/Arhgap21<+> PMID:29212046
- Bcl2l1 (BCL2-like 1): Bcl2l1<Plt16>/Bcl2l1<+> PMID:17382885; Bcl2l1<Plt20>/Bcl2l1<Plt20> PMID:17382885; Bcl2l1<Plt20>/Bcl2l1<+> PMID:17382885
- Bmal1 (basic helix-loop-helix ARNT like 1): Bmal1<tm1Bra>/Bmal1<tm1Bra> PMID:21799179
- Chd2 (chromodomain helicase DNA binding protein 2): Chd2<Gt(RRBO46)Byg>/Chd2<Gt(RRBO46)Byg> PMID:19137022
- Crebbp (CREB binding protein): Crebbp<tm1Dli>/Crebbp<+> PMID:22198154
- Dcc (DCC netrin 1 receptor): Dcc<Tg(H2-Kb-Jak2*V617F)1Shmd>/Dcc<+> PMID:18033315
- Dido1 (death inducer-obliterator 1): Dido1<tm1Cmar>/Dido1<tm1Cmar> PMID:16127461
- Ep300 (E1A binding protein p300): Ep300<tm1Pkb>/Ep300<tm1Pkb> PMID:12384703
- Esr2 (estrogen receptor 2 (beta)): Esr2<tm1Unc>/Esr2<tm1Unc> PMID:12740446
- Flt3 (FMS-like tyrosine kinase 3): Flt3<tm2.1Dosm>/Flt3<+> PMID:24255108
- Gata1 (GATA binding protein 1): Gata1<Plt13>/Gata1<+> PMID:16966598; Gata1<tm2Sho>/Y PMID:9233806; Gata1<tm2Sho>/Gata1<+> PMID:9233806; 2 more
- Gt(ROSA)26Sor (gene trap ROSA 26, Philippe Soriano): Gt(ROSA)26Sor<tm2(H1/tetO-RNAi:Kdm1a)Arte>/Gt(ROSA)26Sor<+> PMID:22699452
- Hprt1 (hypoxanthine phosphoribosyltransferase 1): Hprt1<tm1(Rcan1)Zyga>/Hprt1<+> PMID:23446734
- Il2rg (interleukin 2 receptor, gamma chain): Il2rg<tm1Sug>/Y PMID:8562967
- Il6st (interleukin 6 signal transducer): Il6st<tm1Ard>/Il6st<tm1Ard> PMID:12423677
- Inca1 (inhibitor of CDK, cyclin A1 interacting protein 1): Inca1<tm1Cmt>/Inca1<tm1Cmt> PMID:21540187
- Jak2 (Janus kinase 2): Jak2<tm1.2Ble>/Jak2<+> PMID:20541703; Jak2<tm1.1Jlvl>/Jak2<tm1.1Jlvl> PMID:20472827; Jak2<m1Dlbr>/Jak2<+> PMID:24086539
- Kit (Kit proto-oncogene receptor tyrosine kinase): Kit<tm3Ber>/Kit<tm3Ber> PMID:15067126
- Mpig6b (megakaryocyte and platelet inhibitory receptor G6b): Mpig6b<tm1.1Arte>/Mpig6b<tm1.1Arte> PMID:23112346
- Myb (Myb proto-oncogene, transcription factor): Myb<tm1Jof>/Myb<tm1Jof> PMID:12941699; Myb<tm1Jof>/Myb<tm1Ssp> PMID:12941699; Myb<boo>/Myb<boo> PMID:20610815
- Myh9 (myosin, heavy polypeptide 9, non-muscle): Myh9<tm7.1Rsad>/Myh9<+> PMID:21908426; Myh9<tm7.1Rsad>/Myh9<tm7.1Rsad> PMID:21908426; Myh9<tm6.1(EGFP/MYH9*)Rsad>/Myh9<+> PMID:21908426
- Nbeal2 (neurobeachin-like 2): Nbeal2<tm1Lex>/Nbeal2<tm1Lex> PMID:23863626
- Ncor2 (nuclear receptor co-repressor 2): Ncor2<tm1Rev>/Ncor2<tm1Rev> PMID:24191050
- Nfe2 (nuclear factor, erythroid derived 2): Nfe2<tm1Sho>/Nfe2<tm1Sho> PMID:7774011
- Pros1 (protein S (alpha)): Pros1<tm1.1Ansc>/Pros1<tm1.1Ansc> PMID:19567881
- Pstpip2 (proline-serine-threonine phosphatase-interacting protein 2): Pstpip2<m1Bcs>/Pstpip2<m1Bcs> PMID:22646813
- Rasa3 (RAS p21 protein activator 3): Rasa3<scat>/Rasa3<scat> PMID:22773809; Rasa3<hlb381>/Rasa3<hlb381> PMID:25705885
- Rb1 (RB transcriptional corepressor 1): Rb1<tm1Mlh>/Rb1<tm1Mlh> PMID:1406937; Rb1<tm2Mlh>/Rb1<tm2Mlh> PMID:1406937
- Rbm38 (RNA binding motif protein 38): Rbm38<tm1.1Xch>/Rbm38<tm1.1Xch> PMID:25512531
- Sh2b3 (SH2B adaptor protein 3): Sh2b3<tm1Paw>/Sh2b3<tm1Paw> PMID:12070287
- Sirpa (signal-regulatory protein alpha): Sirpa<tm1Nog>/Sirpa<tm1Nog> PMID:12167615
- Sos1 (SOS Ras/Rac guanine nucleotide exchange factor 1): Sos1<tm1.2Rak>/Sos1<+> PMID:21041952
- Spred2 (sprouty-related EVH1 domain containing 2): Spred2<tm1Taga>/Spred2<tm1Taga> PMID:14981116; Spred2<Gt(XB228)Byg>/Spred2<Gt(XB228)Byg> PMID:15946934
- Stim1 (stromal interaction molecule 1): Stim1<Sax>/Stim1<+> PMID:17965774
- t (t-complex): t<AE5>/t<AE5> PMID:1003081
- Tcirg1 (T cell, immune regulator 1, ATPase, H+ transporting, lysosomal V0 protein A3): Tcirg1<oc>/Tcirg1<oc> PMID:3998439
- Tmigd3 (transmembrane and immunoglobulin domain containing 3): Tmigd3<Tg(H2-K-CALR*)del52Shmd>/0 PMID:27807369
- Urah (urate (5-hydroxyiso-) hydrolase): Urah<plt2>/Urah<plt2> PMID:20823251
- Vasp (vasodilator-stimulated phosphoprotein): Vasp<tm1Mzim>/Vasp<tm1Mzim> PMID:10393958
- Vhl (von Hippel-Lindau tumor suppressor): Vhl<tm1Mcs>/Vhl<tm1Mcs> PMID:17992257
- Wdr1 (WD repeat domain 1): Wdr1<rede>/Wdr1<rede> PMID:17515402

Phenotype: increased megakaryocyte cell number
greater number of the giant 50 to 100 micron diameter cells with greatly lobulated nuclei found in the bone marrow; mature blood platelets are released from their cytoplasm
Identifier: MP:0008254
Synonyms: increased megacaryocyte cell number; increased megalocaryocyte cell number; increased megalokaryocyte cell number; increased number of megakaryocytes
Parent terms: is a abnormal megakaryocyte morphology
